cellular response to misfolded protein (GO:0071218)
Mus musculus, miEAA, GO Annotations indirect mature

microRNAs (20):
- mmu-miR-1199-5p
- mmu-miR-124-3p
- mmu-miR-129-5p
- mmu-miR-17-5p
- mmu-miR-181a-5p
- mmu-miR-1896
- mmu-miR-214-3p
- mmu-miR-218-5p
- mmu-miR-298-5p
- mmu-miR-324-3p
- mmu-miR-340-5p
- mmu-miR-362-5p
- mmu-miR-5104
- mmu-miR-590-3p
- mmu-miR-668-3p
- mmu-miR-669n
- mmu-miR-709
- mmu-miR-758-3p
- mmu-miR-761
- mmu-miR-873a-5p
